LINC00375
Homo sapiens, Enrichr library lncHUB lncRNA Co-Expression

Set type: genes whose expression correlates most with the named gene across public RNA-seq samples
Resource: https://amp.pharm.mssm.edu/lnchub/

Genes (100):
ADAMTSL1, AMHR2, AS3MT, ASB4, ASCL3, ASH2L, ATOSA, BBIP1, BORCS7-ASMT, C1orf21, CALHM3, CASD1, CCDC170, CCDC74B, CLIC6, COL4A6, CRAT, CYB5B, CYP11A1, CYP11B1, CYP17A1, CYP21A2, CYP4X1, CYP4Z1, ELOVL5,
FAM237B, FAM86B2, FDX1, FDXR, FLYWCH2, GALNT7, GASK1B, GJA1, GLA, GOLPH3L, GREB1L, GSTA3, IL6ST, ING2, INHA, KCNH1, KCNK2, KCNK3, KCTD3, KLHDC8B, KLHL1, KRABD5, LACRT, LDLR, MAMSTR,
MBOAT1, MGARP, MGP, MIPOL1, MKX, MSMO1, MYBPC1, MYO3B, NAALADL2, NAT1, NBPF4, NBPF6, NR5A1, NXPE3, OR6C3, OSBPL1A, P2RY10, PDCD4, PEG3, PIEZO2, PKIB, PRKACA, RBM20, RFX3, RPRML,
RSPH3, SCARB1, SEMA3C, SESN3, SIAH2, SIGLEC15, SLC16A6, SLC1A1, SLC25A12, SLC40A1, SLITRK6, SMIM14, SOFU1, SRRM3, STAR, TAFA4, TBX3, TPRG1, TRIM72, WDR31, ZBTB41, ZCCHC2, ZNF385B, ZNF648, ZNF836
